Organism: Caenorhabditis elegans
Source: Alliance of Genome Resources disease annotations
Evidence codes: IEA electronic annotation

Associated genes (2):
- cpt-1 (carnitine O-palmitoyltransferase): implicated via orthology, IEA based on CPT1A (Hsa), Cpt1a (Mmu)
- W03F9.4 (Choline/carnitine acyltransferase domain-containing protein): implicated via orthology, IEA based on CPT1A (Hsa), Cpt1a (Mmu)

Disease: carnitine palmitoyltransferase I deficiency
A lipid metabolism disorder that is characterized by impaired mitochondrial oxidation of long chain fatty acids in the liver and kidneys resulting in episodes of illness- or fasting-induced hypoketotic hypoglycemia, and has material basis in autosomal recessive inheritance of homozygous or compound heterozygous mutation in the carnitine palmitoyltransferase 1A gene (CPT1A) on chromosome 11q13.
Identifier: DOID:0090129
Synonyms: carnitine palmitoyl transferase 1A deficiency; carnitine palmitoyl transferase 1 deficiency; carnitine palmitoyltransferase 1 deficiency; Carnitine Palmitoyltransferase IA Deficiency; carnitine palmitoyl transferase IA deficiency; CARNITINE PALMITOYLTRANSFERASE TYPE I DEFICIENCY
Parent terms: is a lipid metabolism disorder; is a hypoglycemia
